Organism: Homo sapiens
Source: Enrichr library DGIdb Drug Targets 2024
Set type: protein targets of a drug or compound
Resource: https://dgidb.org/

Genes (19):
- ARID1A (AT-rich interaction domain 1A)
- ATM (ATM serine/threonine kinase)
- ATR (ATR checkpoint kinase)
- BRAF (B-Raf proto-oncogene, serine/threonine kinase)
- BRCA1 (BRCA1 DNA repair associated)
- BRCA2 (BRCA2 DNA repair associated)
- CDK1 (cyclin dependent kinase 1)
- CDK12 (cyclin dependent kinase 12)
- CYP2D6 (cytochrome P450 family 2 subfamily D member 6 (gene/pseudogene))
- DYRK1A (dual specificity tyrosine phosphorylation regulated kinase 1A)
- IDH1 (isocitrate dehydrogenase (NADP(+)) 1)
- NRAS (NRAS proto-oncogene, GTPase)
- PARP1 (poly(ADP-ribose) polymerase 1)
- PARP2 (poly(ADP-ribose) polymerase 2)
- PARP3 (poly(ADP-ribose) polymerase family member 3)
- PIM1 (Pim-1 proto-oncogene, serine/threonine kinase)
- PRKD2 (protein kinase D2)
- PTEN (phosphatase and tensin homolog)
- YES1 (YES proto-oncogene 1, Src family tyrosine kinase)

Gene set: RUCAPARIB
